KIF14
Homo sapiens, miEAA, NPInter mature

microRNAs (49):
hsa-miR-1182, hsa-miR-1236-3p, hsa-miR-125b-2-3p, hsa-miR-1284, hsa-miR-138-2-3p, hsa-miR-143-3p, hsa-miR-148a-3p, hsa-miR-186-3p, hsa-miR-188-3p, hsa-miR-193a-3p, hsa-miR-205-3p, hsa-miR-22-3p, hsa-miR-300, hsa-miR-302a-3p, hsa-miR-302b-3p, hsa-miR-302c-3p, hsa-miR-302d-3p, hsa-miR-302e, hsa-miR-320a-3p, hsa-miR-320b, hsa-miR-320c, hsa-miR-320d, hsa-miR-335-3p, hsa-miR-337-3p, hsa-miR-372-3p,
hsa-miR-373-3p, hsa-miR-381-3p, hsa-miR-424-3p, hsa-miR-4429, hsa-miR-489-3p, hsa-miR-493-3p, hsa-miR-506-3p, hsa-miR-520a-3p, hsa-miR-520b-3p, hsa-miR-520c-3p, hsa-miR-520d-3p, hsa-miR-520e-3p, hsa-miR-524-3p, hsa-miR-526b-3p, hsa-miR-548k, hsa-miR-548l, hsa-miR-548m, hsa-miR-606, hsa-miR-607, hsa-miR-656-3p, hsa-miR-766-3p, hsa-miR-767-3p, hsa-miR-9-3p, hsa-miR-944
